Organism: Aspergillus nidulans FGSC A4
Source: Gene Ontology annotations
Aspect: biological process
Evidence codes: IBA biological aspect of ancestor; IEA electronic annotation; ISS sequence or structural similarity

Genes annotated directly (1):
- gua1 (GMP synthase (glutamine-hydrolyzing)): involved in, IBA; IEA; ISS

Further genes annotated to more specific terms (1):
ANIA_06993

GO term: GMP biosynthetic process
The chemical reactions and pathways resulting in the formation of GMP, guanosine monophosphate.
Identifier: GO:0006177
Synonyms: GMP anabolism; GMP biosynthesis; GMP formation; GMP synthesis
Parent terms: is a purine ribonucleotide biosynthetic process; is a purine ribonucleoside monophosphate biosynthetic process; is a GMP metabolic process
Child terms with annotated genes: GMP salvage (1)
